Pathway: Tamoxifen Metabolism Pathway
Species: Rattus norvegicus
Database: PathWhiz, Enrichment Map gene sets
Identifier: PW000582
Note: members projected from human orthologs

Genes (9):
- Sult1a1 (sulfotransferase family 1A member 1)
- Cyp2b2 (cytochrome P450, family 2, subfamily b, polypeptide 2)
- Cyp3a73 (cytochrome P450, family 3, subfamily a, polypeptide 73)
- Fmo3 (flavin containing dimethylaniline monoxygenase 3)
- Cyp2d4 (cytochrome P450, family 2, subfamily d, polypeptide 4)
- Ugt1a5 (UDP glucuronosyltransferase family 1 member A5)
- Ugt1a9 (UDP glucuronosyltransferase family 1 member A9)
- Fmo1 (flavin containing dimethylaniline monoxygenase 1)
- Esr1 (estrogen receptor 1)
